Organism: Homo sapiens
Source: Harmonizome dataset DISEASES Text-mining Gene-Disease Association Evidence Scores
Set type: disease
Association: gene-disease associations from automated text-mining of biomedical literature
Measurement: association by text-mining

Genes (82):
- ABCC6 (ATP binding cassette subfamily C member 6)
- GGCX (gamma-glutamyl carboxylase)
- ENPP1 (ectonucleotide pyrophosphatase/phosphodiesterase 1)
- ABCA17P (ATP binding cassette subfamily A member 17, pseudogene)
- ABCC1 (ATP binding cassette subfamily C member 1 (ABCC1 blood group))
- MGP (matrix Gla protein)
- XYLT1 (xylosyltransferase 1)
- MRPS7 (mitochondrial ribosomal protein S7)
- XYLT2 (xylosyltransferase 2)
- VKORC1 (vitamin K epoxide reductase complex subunit 1)
- ABCC12 (ATP binding cassette subfamily C member 12)
- ABCA9 (ATP binding cassette subfamily A member 9)
- ABCC11 (ATP binding cassette subfamily C member 11)
- ABCA10 (ATP binding cassette subfamily A member 10)
- ABCA6 (ATP binding cassette subfamily A member 6)
- MFAP2 (microfibril associated protein 2)
- ABCC3 (ATP binding cassette subfamily C member 3)
- SAMD9L (sterile alpha motif domain containing 9 like)
- ELN (elastin)
- ABCC2 (ATP binding cassette subfamily C member 2)
- SEBOX (SEBOX homeobox)
- AHSG (alpha 2-HS glycoprotein)
- FBN1 (fibrillin 1)
- ANKH (ANKH inorganic pyrophosphate transport regulator)
- IBSP (integrin binding sialoprotein)
- ABCC4 (ATP binding cassette subfamily C member 4 (PEL blood group))
- SAMD9 (sterile alpha motif domain containing 9)
- TREX1 (three prime repair exonuclease 1)
- UNK (unk zinc finger)
- ENTPD5 (ectonucleoside triphosphate diphosphohydrolase 5)
- SLC20A2 (solute carrier family 20 member 2)
- ABCC9 (ATP binding cassette subfamily C member 9)
- ABCA12 (ATP binding cassette subfamily A member 12)
- ABCB5 (ATP binding cassette subfamily B member 5)
- ABCC5 (ATP binding cassette subfamily C member 5)
- LTBP1 (latent transforming growth factor beta binding protein 1)
- GATA1 (GATA binding protein 1)
- PPA1 (inorganic pyrophosphatase 1)
- ABCC8 (ATP binding cassette subfamily C member 8)
- LAX1 (lymphocyte transmembrane adaptor 1)
- IGKV3-20 (immunoglobulin kappa variable 3-20)
- GDF2 (growth differentiation factor 2)
- NT5E (5'-nucleotidase ecto)
- MGAM (maltase-glucoamylase)
- ALYREF (Aly/REF export factor)
- HRC (histidine rich calcium binding protein)
- CDSN (corneodesmosin)
- TACSTD2 (tumor associated calcium signal transducer 2)
- MANBA (mannosidase beta)
- BGN (biglycan)
- PLAGL1 (PLAG1 like zinc finger 1)
- SPP1 (secreted phosphoprotein 1)
- ALPL (alkaline phosphatase, biomineralization associated)
- FBLN5 (fibulin 5)
- FN1 (fibronectin 1)
- ACVR1 (activin A receptor type 1)
- PCSK9 (proprotein convertase subtilisin/kexin type 9)
- PLAG1 (PLAG1 zinc finger)
- DCN (decorin)
- NFE2 (nuclear factor, erythroid 2)
- ABCA3 (ATP binding cassette subfamily A member 3)
- FZD4 (frizzled class receptor 4)
- UROS (uroporphyrinogen III synthase)
- ATP7A (ATPase copper transporting alpha)
- CEBPB (CCAAT enhancer binding protein beta)
- RUNX2 (RUNX family transcription factor 2)
- CLEC2A (C-type lectin domain family 2 member A)
- LOX (lysyl oxidase)
- HBB (hemoglobin subunit beta)
- HNF4A (hepatocyte nuclear factor 4 alpha)
- ALPG (alkaline phosphatase, germ cell)
- ALPP (alkaline phosphatase, placental)
- MMP2 (matrix metallopeptidase 2)
- MSX2 (msh homeobox 2)
- FGF21 (fibroblast growth factor 21)
- CFTR (CF transmembrane conductance regulator)
- SOD3 (superoxide dismutase 3)
- CLEC3A (C-type lectin domain family 3 member A)
- CLEC2B (C-type lectin domain family 2 member B)
- FBN2 (fibrillin 2)
- CLEC10A (C-type lectin domain containing 10A)
- MMP9 (matrix metallopeptidase 9)

Gene list: pseudoxanthoma elasticum
An autosomal recessive disease characterized by the accumulation of deposits of calcium and other minerals in elastic fibers, which are a component of connective tissue, this can result in changes in the skin, eyes, cardiovascular system and gastrointestinal system. (Human Disease Ontology, DOID_2738)
